Pathway: Syndecan-3-mediated signaling events
Species: Mus musculus
Database: NCI-Nature Pathway Interaction Database, Enrichment Map gene sets
Note: members projected from human orthologs

Genes (18):
- Agrp (agouti related neuropeptide)
- Aph1b (aph1 homolog B, gamma secretase subunit)
- Cask (calcium/calmodulin dependent serine protein kinase)
- Cttn (cortactin)
- Egfr (epidermal growth factor receptor)
- Fgf15 (fibroblast growth factor 15)
- Fgf23 (fibroblast growth factor 23)
- Fgfr3 (fibroblast growth factor receptor 3)
- Fgfr4 (fibroblast growth factor receptor 4)
- Fyn (Fyn proto-oncogene, Src family tyrosine kinase)
- Mc4r (melanocortin 4 receptor)
- Ncan (neurocan)
- Ncstn (nicastrin)
- Pomc (pro-opiomelanocortin-alpha)
- Psen1 (presenilin 1)
- Ptn (pleiotrophin)
- Sdc3 (syndecan 3)
- Src (src proto-oncogene, non-receptor tyrosine kinase)
